Organism: Caenorhabditis elegans
Source: Gene Ontology annotations
Aspect: molecular function
Evidence codes: IDA direct assay

Shown not to apply (1):
- ppk-2: enables, IDA PMID:23758345

GO term: 1-phosphatidylinositol-5-phosphate 4-kinase activity
Catalysis of the reaction: a 1-phosphatidyl-1D-myo-inositol 5-phosphate + ATP = a 1-phosphatidyl-1D-myo-inositol 4,5-bisphosphate + ADP + H+.
Identifier: GO:0016309
Synonyms: PIP4K
Parent terms: is a phosphatidylinositol kinase activity
